# constitutive catalytic activity

Organism: Schizosaccharomyces pombe
Source: PomBase single-locus phenotype annotations

A regulation phenotype in which the basal activity of an enzyme is increased relative to normal. Basal enzyme activity is the activity observed in the absence of a regulator. Abnormally elevated basal activity may or may not reach the levels observed in the normal activated state.

Genes whose perturbation gives this phenotype (1):
- mam2 (pheromone p-factor receptor Mam2): mam2-P261L (amino_acid_mutation, Not assayed or wild type, reporter gene assay) PMID:15659165

Further genes annotated to more specific terms (1):
- rho1 (Rho family GTPase Rho1)

Identifier: FYPO:0000683
Synonyms: constitutive catalytic activity during vegetative growth; constitutive enzymatic activity
Parent terms: is a catalytic activity phenotype
Child terms with annotated genes: constitutive protein kinase activity (1)
